Disease: Bipolar Disorder
Species: Homo sapiens
Database: DisGeNET, all sources
UMLS: C0005586
Class: Mental or Behavioral Dysfunction

Score 0.3 or more (518):
HTR2A, S100B, ANK3, CACNA1C, COMT, NCAN, SP4, ADCY2, POLG, FADS2, LMAN2L, BDNF, DRD1, GAD1, NR3C1, GSK3B, ITIH1, MTHFR, SLC6A4, CLOCK, NDUFV2, GRIN2A, ACE, RELN, GRK3,
DRD5, PDE4B, ATP1A3, CAMK2A, NTRK2, POMC, POU3F2, SNAP25, TACR1, AKR1C4, GRIK2, INS, SERPINA1, BHLHE40, NTNG2, NRG1, ZNF804A, DGKH, CHRNA7, TCF4, SYNE1, TENM4, ATP2A2, SLC25A4, PBRM1,
CACNB2, NFIX, TCF7L2, TSPAN8, TRANK1, PDE10A, CSMD1, LINC02694, ITIH3, SEC24C, FEZ1, NLGN1, PALB2, ADD3, CD47, DRD2, DRD3, IL6, MAOA, P2RX7, PC, RPS6KA2, SCN2A, SLC6A3, NEK4,
TH, TNF, XBP1, HDAC5, SHANK2, RIMS1, SSBP2, DISC1, ZCCHC2, PACS1, STARD9, TPH2, THSD7A, DAOA, AKT1, GRIN2B, IMPA2, PDLIM5, DRD4, FKBP5, HTR2C, DTNBP1, BMAL1, KCNN3, TRPM2,
ERDA1, CSNK1E, DAO, IL1B, SLC1A2, TPH1, WFS1, BRD1, BCL2, GRIK4, GRM3, HTR1A, IGFBP2, PLA2G1B, PVALB, ST8SIA2, PER3, PPP1R1B, DAOA-AS1, MIR137, ALDH2, APOE, DDC, DUSP6, GRN,
GRIN1, IGF1, NCAM1, NR4A2, PON1, RGS4, RORA, TIMELESS, GPR50, ADCYAP1, AVPR1B, TSPO, CALB1, CREB1, CRHR1, DBH, DLG3, DPYSL2, ERBB4, ESR1, G6PD, GABRA3, GABRA5, GDNF, GRM7,
HTR3A, CXCL8, IMPA1, INPP1, MMP9, NOTCH4, PIP4K2A, MAPK1, SLC6A2, SOD1, SYN2, TLR2, TLR4, HSP90B1, TSNAX, YWHAZ, SYNGR1, HTR3B, NR1D1, SIRT1, HPGDS, GPRC5D, CHRFAM7A, ADARB1, ADCY8,
ADRB2, ASMT, BAG1, BCR, CACNA1D, CALCA, CHRNB3, CNR1, CNR2, CRH, CRY1, CTLA4, EGR2, EGR3, F9, FABP7, FYN, GCH1, GFAP, GNAL, GRIA1, GRIA2, GRIA3, GRIK1, GRM5,
GSTM1, GSTT1, HLA-G, HSPA4, HSPA5, DNAJB1, HTR1B, HTR5A, IL1RN, ITPR1, KCNQ2, KCNQ3, MC2R, NOS3, NPAS2, NRGN, NTF3, PCNT, PFKL, PLA2G2A, PLA2G4A, PTPA, PRKCI, PSEN2, RFX4,
S100A10, SAT1, SLC1A3, SLC18A2, SOD2, SST, VIP, YWHAE, PLA2G6, NAPG, PER2, NDST3, NRXN1, SLC12A6, RASGRP1, NRG3, CUX2, NCS1, WHRN, SORCS2, PROKR2, ANKK1, MDGA1, PGP, MIR212,
TSNAX-DISC1, ACTB, ADRA2C, GRK2, AGT, ALOX12, APOD, ATF4, ATP1A2, AVP, BCHE, BCL9, BID, BRCA2, CALM2, CASP8, CBS, CCKAR, CHRM2, CHRM3, CRHBP, CRHR2, CRY2, CSNK1D, CSRP1,
DIO2, DLG4, DLX1, DNAH8, DNMT1, DSCAM, S1PR1, ERBB3, FGFR1, FKBP1A, FOXO3, FMR1, GABRA1, GABRB1, GABRB2, GABRB3, CBLIF, GLO1, MCHR1, GRIA4, GRIK3, GSTZ1, HLA-DRB1, IFNA1, IFNG,
ISL1, ITGA9, ITGAM, MAOB, MBL2, MC5R, MFGE8, NR3C2, MMP3, MMP10, MTHFD1, MT-ND1, MTR, NDUFV1, NEDD4, NNMT, OTX2, PAH, PAWR, PDE4A, PDYN, PGAM1, ABCB1, PIK3C3, PLCG1,
PREP, PSPN, PTGDS, RARA, RASGRF1, REN, SCN8A, CCL2, ST3GAL1, SLC1A4, SLC18A1, SMS, SPR, SSTR5, VAMP2, TAC1, TDO2, TGFB1, TGM2, TLL2, NR2E1, TPO, TRPC3, UCP2, VDR,
VEGFA, VGF, YWHAH, SYN3, FZD4, HIP1R, DCLK1, VAPA, MAGI1, VAMP3, CARTPT, NCOR2, GPRIN2, RAPGEF5, MAGI2, HMGXB4, TOM1, RNF41, TSHZ1, HCG9, CLEC10A, IFT27, KLK8, AKAP10, ATF5,
NTNG1, STAB1, MLC1, DOCK9, LARS2, SEZ6L, CNTNAP2, GPR78, CNTN6, PCLO, DBNL, ZDHHC8, SLC39A3, ERVW-1, SRRT, AHI1, PI4K2B, IMPACT, MBD5, DOK5, SLC17A7, SLC17A6, TRPC7, RTN4, NPAS3,
NOD2, LHX5, USP46, MPPE1, DCTN5, MCHR2, SLC22A16, GRIN3A, ABCA13, C9orf72, SP8, AFG1L, TAAR6, MIR206, PPIEL, MIR2682, ACADS, ADCY3, ADM, ADRA1A, AKT2, APP, ARRB2, ATP1A1, BDKRB2,
CACNA1A, CACNA1B, CALR, CDH7, CDH17, CHRNA2, DGKB, DBN1, DLG2, EHHADH, FGFR2, GABRG1, GABRR1, GABRR2, GAD2, GAP43, GNB3, GRID1, GRIK5, GRM4, GSK3A, HIF1A, HINT1, HLA-DRB4, HLA-E,
HTR4, IL2RB, ITIH4, LDHA, MAP2, ME2, MLLT3, NDUFV3, NEFM, NEFL, NTRK1, ROR1, PDE9A, PFKFB3, PMCH, PPARD, PPID, PPP2R2C, PPP3CC, PRKCZ, PRODH, SFRP1, SRSF3, SLC1A1, SLC1A6,
SLC5A3, SLC6A13, SRPK2, STK4, TSHB, VIPR2, FGF17, HCAR3, CHRNA6, TMSB10, ARHGEF10, ZNF592, GLYAT, RACK1, LBX1, CPLX2, CPLX1, PLCB1, ASTN2, FBXL3, FGF20, DAZAP1, CACNG5, DKK4, FOXP3,
GAL, PLEKHO1, MRPS33, TUBA8, GNB1L, ULK4, SEPTIN11, FSTL5, BMAL2, CHMP1B, BHLHE41, PIP4K2C, DIXDC1, KCTD12, DORIP1, PHETA1, CNTN4, PLCXD3

Score 0.1 to 0.3 (212):
MAD1L1 CACNB3 EGFR HLA-A FADS1 MECP2 MKLN1 MYO5B FXR1 ABCG1 LAMP3 CNNM2 CAMKMT ASCC2 SESTD1 SOX2-OT PRR5-ARHGAP8 ADCY1 ALOX12P2 AMPD3 ARVCF RERE ATP2B2 CDC25B CLCN4
CRP GSDME DNMT3A STX2 ERBB2 FBLN1 FLI1 GFRA2 GP1BB GSS GULOP HLA-DMA HLA-DMB HLF STT3A LMO7 NFIA NFYC PDE3B PIK3C2A PLCB4 PTPRG PTS RARRES2 RASGRF2
RPN2 RPS6KA3 RREB1 RXRG SLIT1 SMPD1 TBX1 TCF3 TLE4 HIRA UFD1 TRIM26 CUBN KMT2D CMAHP CUL4A NUMB CTSF PROM1 ASAP2 USP8 RASAL2 AKAP6 MRPL33 BABAM2
DOCK4 HDAC9 DMTF1 KCNMB2 SLC25A17 IPO8 SPTLC1 TSBP1 SDCCAG8 ACTL7A EBNA1BP2 POLG2 MGAT4A ARHGEF15 NT5C2 IGSF9B DDN RPRD2 JADE2 MAU2 ZFPM2 GRIP1 SEC11A ARHGAP8 INTS7
SNED1 LTN1 MYRF-AS1 TRPC4AP ZBTB20 GNL3 RBMS3 SPCS1 MACROD1 C11orf21 POLR1H RRM2B FAM178B PCDH12 COMMD10 PHF7 PALS2 KDM3B RASIP1 ARHGEF10L RNLS WDR12 GLT8D1 TWNK ANKS1B
KIF15 SMIM8 SLC4A10 AS3MT GRAMD1B CDH23 RBKS GIGYF1 DEPTOR IQCH BCL11B PCDH15 FA2H TOP6BL MCTP1 GRTP1 CARF CCDC102B CCDC170 UXS1 SPG11 TMPRSS5 ZNF93 ZCCHC7 ZNF577
PARP10 CGNL1 ATP6V1E2 CABLES1 TMEM132C PGAP3 CSMD2 SLC25A26 MTERF4 MUCL3 NEK7 MACROD2 CPNE8 CDAN1 TLCD4 CFAP57 KLHL23 FER1L6-AS2 OTUD7A PRSS35 ADAMTS16 JMJD1C CADM2 ZNF740 MYO1H
KSR2 FAM177A1 TTLL6 ZNF615 DCBLD1 TRIM42 RFESD SLC35F4 LHFPL3 CEP85L SFTA2 MIR137HG LINC01121 LINC00243 UQCC5 TRAF3IP2-AS1 MIR9-2HG LHFPL3-AS1 FER1L6 SLC8A1-AS1 TAF9BP2 LINC01592 IQCH-AS1 ALOX12-AS1 LINC02384
TLCD4-RWDD3 BORCS7-ASMT LINC01358 LINC01470 LAMA4-AS1 TSBP1-AS1 MMADHC-DT LINC02109 LINC02822 LINC01643 LINC02033 LINC01748

Score below 0.1, mostly text-mined (453):
CD40, NFKB1, ARHGEF7, ASCC1, H3P40, DLX4, EIF4EBP1, NOS1, IL1A, LEP, NOS2, SHANK3, CTNNB1, MIR34A, LOC110806262, BPI, FAAH, FGF9, MAFD2, ADIPOQ, CACNG2, MZB1, GPRC5C, TMTC1, PLB1,
MDD1, STIN2-VNTR, ACACA, APOB, CAT, CCK, CD36, CYP2D6, EPHB2, ETV5, ACSL4, FAT1, CXCR3, GRB2, HLA-C, HRAS, HSPD1, HTR1F, IL4, IL10, MAFD1, MSMB, MT-CO2, NGF, NRAS,
P2RX1, P2RX3, P2RX4, P2RX5, P2RY1, P2RY2, PGC, PTGS2, THOP1, TLR1, NR4A3, RASSF7, PLA2G10, KMO, IL18R1, SYNJ1, ENDOU, P2RX6, PDLIM7, KL, HOMER1, BMS1, EBI3, CAMKK2, PPARGC1A,
FASTK, P2RX2, PRPF6, DISC2, HDGFL3, MINDY2, FTO, NPL, PTPN5, NLRP3, EXOSC6, SHC4, BDNF-AS, LINC00273, MIR708, MAFD4, MAFD6, P2RX5-TAX1BP3, MTCO2P12, ABO, ASIC2, ACO1, ACO2, ACP1, ACTA2,
ADCY9, ADCYAP1R1, ADORA1, AGRP, ALAS1, AMD1, AMPH, ANG, SLC25A6, APOA1, FAS, ASTN1, ATP1B3, OPN1SW, CA5A, CALM1, CALM3, CAMP, CAV1, CAV2, KRIT1, CD14, CDH13, CDSN, CEACAM5,
CHI3L1, CISH, CCR5, COL2A1, COL9A3, KLF6, COX8A, CPOX, CRMP1, CSF2, CUX1, DDIT3, DEFB1, DNMT3B, DNTT, DPYS, DRP2, DUSP2, EGR1, EPO, ESR2, EVC, F2R, FKBP1AP1, FKBP1AP2,
FKBP1AP3, FKBP1AP4, FUT3, GALC, GATA3, GC, GDF10, GLP1R, GNAZ, GOT2, UTS2R, GPER1, GPX3, GRM1, GTF2A1, HBA1, HBA2, HCRT, HLA-DRA, HMGB1, HPN, HPT, HSPA1L, HSPE1, HSPG2,
HTC2, HTR1E, HTR6, HTR7, IDH1, IDH2, IDH3A, IDH3B, IFNA13, IGHG3, IL18, INSRR, ITGB4, ITGB5, ITPR3, KIF22, LAMC2, LMX1A, MARCKS, MXD1, MEN1, MMP2, MMP16, MRC1, MTR,
MST1, MT-CO1, MT-ND4, MTNR1B, MTRR, MUSK, NDUFA6, NDUFS1, NFATC3, NFE2L2, NFKB2, NGFR, SNU13, NHS, NOTCH3, NPTX1, OAS3, OPRM1, OXTR, REG3A, PDE2A, SERPINF1, PENK, CFP, PIK3CA,
PLXNA2, POR, POU3F1, PPARG, PPP3CB, PRKAR1A, MAPK3, PRNP, WNK3, PSD, PSPH, PTGS1, RAC1, RAP1A, RAPSN, RBM3, REG1A, RIT2, RORB, RPL29, RPS23, S100A11, SCD, SDHC, SGCG,
ST3GAL3, PMEL, SORL1, SOS1, SREBF2, ST13, STAR, STAT1, STAT5A, STAT5B, STXBP3, VAMP7, SYP, ADAM17, TAGLN, TERT, TG, TGFB2, THRA, TLR5, TNR, TP53, TPI1, TSHR, TYR,
UBC, VRK2, VTN, CXCR4, ARHGEF5, TAF15, SLC14A2, BRAP, FZD7, PKP4, PDLIM4, PSMG1, SOCS1, TNFSF12, TNFSF10, RIPK2, NR1I2, WASF1, ZMYM3, MTA2, COX5A, LITAF, GDF15, BAG3, SOCS5,
NOS1AP, SART3, NR1H4, DGCR2, CEBPZ, RIDA, SIGMAR1, TLR6, MICU1, PPIE, CAP2, KAT5, ARID3B, CHL1, HPSE, UTS2, RAB40B, CIT, NISCH, SCN11A, PARK7, COPE, FNDC3A, ZNF365, TPX2,
VWA8, TBC1D9, MAPK8IP3, ANKRD12, ADGRL3, RPGRIP1L, LPAR3, SMUG1, TBC1D22A, QPCT, TPSG1, PART1, SOSTDC1, SH2B1, SS18L1, HAVCR1, SND1, CYTH4, IL17C, PCDH17, RABGEF1, IGKV2D-28, REM1, OBP2A, ITSN2,
DHH, PDE11A, HSPA14, BFAR, NRN1, SNX7, CINP, PTOV1, CNTN5, TERF2IP, BIVM, CASZ1, TUG1, RCBTB1, PACC1, CHDH, TRPV6, KLK15, PPP1R9A, ATF7IP, PCDHA1, DTWD1, NUFIP2, LRRC7, SEMA6A,
DPP10, LRRC4C, MAGEE1, HAMP, LGR6, PROK2, SCZD10, HHIP, ETNPPL, POGLUT2, SLC52A2, MCPH1, EHMT1, SVEP1, BICC1, FLAD1, PPP1R2C, PNPLA3, NDEL1, PARP9, MIXL1, TMPRSS13, SLITRK2, LMLN, FBXO32,
MRGPRX3, MRGPRX4, TWIST2, RBM45, GPR151, BPIFA2, PWAR1, CKAP2L, PPM1K, KCTD7, KANK4, OXER1, ZUP1, OPN5, GPRC6A, LRRC57, MRGPRX1, OR10A4, HCCAT5, ENDOV, ZNF493, GADL1, GOLGA6A, NANOS3, PHOBS,
MIR132, MIR144, MIR146A, MIR149, MIR184, MIR195, MIR223, MIR29C, TNFSF12-TNFSF13, NPIPB7, VN1R17P, GPR166P, MIR346, MIR497, MIR504, SCZD12, OIP5-AS1, PSS, C20orf181, AHI1-DT, FAS-AS1, SCZD13, BACE1-AS, LINC01672, CCAT2,
TPTEP2-CSNK1E, TEMPS, SKAP1-AS2
